Organism: Homo sapiens
Source: Rat Genome Database disease ontology annotations
Evidence codes: EXP inferred from experiment; IAGP association of genotype and phenotype; IDA direct assay; IEP expression pattern; ISO sequence orthology

Genes annotated directly (14):
- ABCG2 (ATP binding cassette subfamily G member 2 (JR blood group)): treatment, ISO PMID:27988213
- ACP5 (acid phosphatase 5, tartrate resistant): EXP from CTD PMID:21985997
- ALPL (alkaline phosphatase, biomineralization associated): EXP from CTD PMID:22373954
- CASR (calcium sensing receptor): IEP PMID:11044218 | severity, IAGP PMID:19640368
- CRP (C-reactive protein): EXP from CTD PMID:21350317
- ENG (endoglin): IEP PMID:18398016
- GNAS (GNAS complex locus): IAGP from ClinVar PMID:25741868
- IL6 (interleukin 6): EXP from CTD PMID:21350317
- KL (klotho): ISO PMID:20631679
- PIN1 (peptidylprolyl cis/trans isomerase, NIMA-interacting 1): ISO PMID:19770516
- PTGS2 (prostaglandin-endoperoxide synthase 2): IEP PMID:21335517; ISO PMID:21335517
- PTH (parathyroid hormone): EXP from CTD PMID:21350317; IAGP PMID:12046039; IEP PMID:23121374; 2 more | treatment, IDA PMID:23529273
- TNFRSF11B (TNF receptor superfamily member 11b): treatment, IEP PMID:22156488
- VDR (vitamin D receptor): treatment, ISO PMID:8807569

Further genes annotated to more specific terms (2):
CCN6, PTGER2

Disease: secondary hyperparathyroidism
Abnormally elevated PARATHYROID HORMONE secretion as a response to HYPOCALCEMIA. It is caused by chronic KIDNEY FAILURE or other abnormalities in the controls of bone and mineral metabolism, leading to various BONE DISEASES, such as RENAL OSTEODYSTROPHY.
Identifier: DOID:12466
Synonyms: secondary hyperparathyroidisms
Parent terms: is a hyperparathyroidism
Child terms with annotated genes: secondary hyperparathyroidism of renal origin (1); renal osteodystrophy (2)
